Organism: Homo sapiens
Source: miEAA, miRPathDB GO Biological process mature

microRNAs (32):
- hsa-miR-424-5p
- hsa-miR-429
- hsa-miR-200c-3p
- hsa-miR-125b-5p
- hsa-miR-16-5p
- hsa-miR-15a-5p
- hsa-miR-148a-3p
- hsa-miR-451a
- hsa-miR-92a-3p
- hsa-miR-155-5p
- hsa-miR-34a-5p
- hsa-miR-138-5p
- hsa-miR-200b-3p
- hsa-miR-29b-3p
- hsa-miR-543
- hsa-miR-195-5p
- hsa-miR-214-3p
- hsa-miR-199a-5p
- hsa-miR-146a-5p
- hsa-miR-126-3p
- hsa-miR-21-5p
- hsa-miR-141-3p
- hsa-miR-200a-3p
- hsa-miR-518c-3p
- hsa-miR-125a-5p
- hsa-miR-503-5p
- hsa-miR-625-3p
- hsa-miR-183-5p
- hsa-miR-29a-3p
- hsa-miR-3617-5p
- hsa-miR-26a-5p
- hsa-miR-140-5p

microRNA set: proteolysis
